obstructive nephropathy
Xenopus tropicalis, Alliance of Genome Resources disease annotations

A kidney disease characterized by kidney damage and dysfunction resulting from urinary tract obstruction.

Identifier: DOID:0070314
Synonyms: CON; congenital obstructive nephropathy
Parent terms: is a kidney disease
Evidence codes: IEA electronic annotation

Associated genes (4):
- aqp2 (aquaporin 2): implicated via orthology, IEA based on Aqp2 (Mmu)
- aqp2l (aquaporin-2): implicated via orthology, IEA based on Aqp2 (Mmu)
- exoc5 (exocyst complex component 5): implicated via orthology, IEA based on Exoc5 (Mmu)
- mocos (molybdenum cofactor sulfurase): implicated via orthology, IEA based on Mocos (Mmu)
